# Glutathione S-transferase, C-terminal

Organism: Homo sapiens
Source: Harmonizome dataset InterPro Predicted Protein Domain Annotations
Set type: protein domain
Association: protein-protein domain associations by sequence similarity to domain signatures
Measurement: association by computational motif search

Genes (26):
AIMP2 EEF1E1 EEF1G EPRS1 FAXC GSTA1 GSTA2 GSTA3 GSTA4 GSTA5 GSTM1 GSTM2 GSTM3 GSTM4 GSTM5 GSTO1 GSTP1 GSTT1 GSTT2 GSTT2B GSTZ1 HPGDS MTX2 MTX3 PTGES2
VARS1

Link: https://www.ebi.ac.uk/interpro/entry/IPR004046
